Kinome_2120
Homo sapiens, DSigDB

Evidence: kinase inhibitor profiling, Roche panel

Targets (4):
- ABL1 (ABL proto-oncogene 1, non-receptor tyrosine kinase): Ki 10.0 nM
- CLK4 (CDC like kinase 4): Ki 10.0 nM
- FLT3 (fms related receptor tyrosine kinase 3): Ki 3.16228 nM
- KDR (kinase insert domain receptor): Ki 12.5893 nM
